Organism: Homo sapiens
Source: ChEA3 tissue library, innate immunity
Content: genes co-expressed with the factor in samples of this tissue

Co-expressed genes (300):
CAMSAP1 LTBP3 RETREG1 CDC42BPB CELSR1 PTPRM APBB2 ANKRD6 DAG1 RP5-1187M17.10 NAV2 PNMA1 CAPN5 SORT1 DENND2B PBX3 SIPA1L2 C1orf226 PLXNA3 DDR1 MAST2 SPIRE1 SORBS2 PAM SS18L1
DPYSL4 FARP1 ARHGAP21 TNIK KAZN MEX3D SPRY1 SEMA6C ZNF664 EFNB2 RAB6B GPRC5B SPTBN2 UACA IGDCC4 RND2 POU3F3 AMOTL1 RTN4 NINL DRAXIN PLCG1 ZMYND11 SOX2 TMEM132C
MEX3A DISP3 GOLGA2P7 SYT11 B3GAT1 AGPAT4 CNN3 DIP2C PCDHGB6 LRP4 DLG5 SPIN1 NLGN2 TMEM178A B4GALNT4 FGFR1 PLXNA2 ADGRB2 SEMA5B ZNF423 JAM2 SALL2 CLIP3 ARHGEF25 CACHD1
VANGL2 GLI3 WWTR1 BOC FMN2 CACNG4 CNTFR CORO2B PAX3 LRRC4B ELMOD1 SLC22A17 MAP4 SORBS1 ARFGEF3 IFT140 TMEM163 NACAD DYNC1LI2 MID1 C1orf198 NRCAM PALM DCHS1 SLAIN1
ZNF853 ABCA3 KIF1A DPYSL5 DAB2IP MAGED4 FAM219A TRIB2 JPH4 NOS1AP BMP7 ID4 NOVA2 CELSR3 DAB1 BBS2 PCDHB2 L1CAM LAMA2 RTL6 TRIM9 NCKAP1 ANKRD50 TMEM108 CNTNAP2
CDH4 ARL10 NDRG4 AP2B1 DCLK2 GRIK5 ZIC4 TJP1 ST8SIA1 GPRASP2 AGAP1 DBN1 SDK1 CHST3 PTPRF C14orf132 WNT3 PLXNB3 TMEM200C NKAIN1 KIF3C SLC35F1 ENO2 STOX2 LLGL1
AKT3 SEPTIN3 LYPD1 BICD1 PJA1 P3H4 FGF11 SEMA6D SPTBN1 SRCIN1 DENND2A PRXL2A PDZRN3 CDK14 SPARC RNF182 LMX1B MAP4K5 RGMA APBB1 EFNB3 SOX9 MN1 DPYSL3 CRMP1
SEMA6A MPP2 TSPAN11 CPE MEIS3 ZFP28 ZIC1 SEPTIN11 TTC3 NES ENAH ARHGAP39 SRGAP3 MAPK8IP1 TENM3 TAGLN3 GNA11 SV2A CDH2 RAB11FIP3 TMEM65 SCHIP1 SGCB ATCAY PTPRD
BRSK2 NFIX CACNG7 VAPB SLC4A8 MAGED4B KIF5A DDAH1 CCDC102B PODXL TCAF1 UBE2H ZIC3 CELSR2 CASTOR3P GOLGA2P10 TMEM132D CRB2 DZIP1 SBK1 LRRN3 NYAP1 MORN4 CDH6 ADGRG1
GRIA1 ADGRL2 EPB41L4B POU3F2 NFASC MAPK10 TRO SLC10A4 ADAMTS7 FAM171A1 SGCE NMNAT2 MOXD1 MYH10 FAM171B ENOX1 MARK1 ST8SIA2 FEZ1 KCNQ2 AUTS2 WNT7A KIAA1549L CDH13 ATL1
ZIC2 DCLK1 MEGF10 BRSK1 PCDHB5 CACNA1C ANK2 GSK3B DPP10 PDE9A PIP4K2B IL17RD MLLT11 KIAA1549 ALKBH5 TUSC3 CLSTN3 FRRS1L FIBIN GPC2 MAP6 KIF3A RFX4 TFAP2B APC2
NLGN4X ITGB4 MAGI1 SMARCA1 ZNF521 OBSL1 TTYH1 SHROOM3 PXDNL PTPRZ1 ABI2 RCN2 PNMA8A TRIO GPM6A RCOR2 MIR9-1HG BCHE ARMCX3 HEY1 SUN1 TRIM67 LNX1 NCAM2 PNMA2

Transcription factor: SOX13 (SRY-box transcription factor 13)
